Organism: Mus musculus
Source: MSigDB 2026.2.Mm, Mammalian Phenotype Ontology

Members (7):
Aldh1a2, Ctcf, Fn1, Hsd17b7, Pkd1, Ptk2, Tsc2

Set: MP_THICK_MYOCARDIUM
increased thickness of the heart muscle layer
Exact source: MP:0010656
